Relations of Homo sapiens TMEM65 in curated interaction databases, through Pathway Commons

TMEM65 interacts with ABHD16A (IntAct/BioGRID) [PMID 32296183]; ACAA2 (BioGRID) [PMID 22939629]; ACAT1 (BioGRID) [PMID 22939629]; AQP6 (IntAct/BioGRID) [PMID 32296183]; ARL13B (IntAct/BioGRID) [PMID 32296183]; COQ9 (BioGRID) [PMID 27499296]; COX15 (IntAct) [PMID 23260140]; CYB561 (IntAct/BioGRID) [PMID 32296183]; CYBRD1 (IntAct/BioGRID) [PMID 32296183]; DNAJA3 (BioGRID) [PMID 33957083]; EBP (IntAct/BioGRID) [PMID 32296183]; ELAVL1 (BioGRID) [PMID 19322201]; ERGIC3 (IntAct/BioGRID) [PMID 32296183]; ESR2 (BioGRID) [PMID 29509190]; FAM174A (IntAct/BioGRID) [PMID 32296183]; FAM209A (IntAct/BioGRID) [PMID 32296183]; GJA8 (IntAct/BioGRID) [PMID 32296183]; GPR42 (IntAct/BioGRID) [PMID 32296183]; HSD17B11 (IntAct/BioGRID) [PMID 32296183]; IGSF9 (IntAct/BioGRID) [PMID 32296183]; IL3RA (IntAct/BioGRID) [PMID 32296183]; JAGN1 (IntAct/BioGRID) [PMID 32296183]; JPH1 (IntAct/BioGRID) [PMID 32296183]; LMNA (BioGRID) [PMID 24623722]; MPZL1 (IntAct/BioGRID) [PMID 28514442, 33961781].
TMEM65 interacts with MRPL14 (IntAct) [PMID 23260140]; MSMO1 (IntAct/BioGRID) [PMID 32296183]; NDUFS6 (BioGRID) [PMID 22939629]; PARL (IntAct/BioGRID) [PMID 31617661]; PDZK1IP1 (IntAct/BioGRID) [PMID 32296183]; PTGES (IntAct/BioGRID) [PMID 32296183]; PVR (IntAct/BioGRID) [PMID 32296183]; REEP4 (IntAct/BioGRID) [PMID 32296183]; RETREG3 (IntAct/BioGRID) [PMID 32296183]; RNF4 (BioGRID) [PMID 29180619]; RTN4 (BioGRID) [PMID 22939629]; S100A10 (BioGRID) [PMID 22939629]; SCN3B (IntAct/BioGRID) [PMID 32296183]; SFXN1 (IntAct/BioGRID) [PMID 23260140, 34079125]; SFXN4 (IntAct) [PMID 23260140]; SLC10A6 (IntAct/BioGRID) [PMID 32296183]; SLC18A1 (IntAct/BioGRID) [PMID 32296183]; SLC25A11 (IntAct) [PMID 23260140]; SLC25A19 (IntAct) [PMID 23260140]; SLC25A24 (IntAct) [PMID 23260140]; SLC25A3 (IntAct) [PMID 23260140]; SLC35C2 (IntAct/BioGRID) [PMID 32296183]; SLC7A8 (IntAct/BioGRID) [PMID 32296183]; SRPRB (BioGRID) [PMID 22939629]; TAX1BP3 (BioGRID) [PMID 22939629].
TMEM65 interacts with TIMM50 (IntAct) [PMID 23260140]; TIMMDC1 (IntAct/BioGRID) [PMID 32296183]; TM4SF18 (IntAct/BioGRID) [PMID 28514442, 33961781]; TMEM101 (IntAct/BioGRID) [PMID 32296183]; TMEM80 (IntAct/BioGRID) [PMID 32296183]; TMX2 (IntAct/BioGRID) [PMID 32296183]; ZFYVE27 (IntAct/BioGRID) [PMID 32296183].